AP-3 adaptor complex binding
Sus scrofa, Gene Ontology annotations

Binding to an AP-3 adaptor complex. The AP-3 adaptor complex is a heterotetrameric AP-type membrane coat adaptor complex that consists of beta3, delta, mu3 and sigma3 subunits and is found associated with endosomal membranes. In at least humans, the AP-3 complex can be heterogeneric due to the existence of multiple subunit isoforms encoded by different genes (beta3A and beta3B, mu3A and mu3B, and sigma3A and sigma3B).

Identifier: GO:0035651
Parent terms: is a protein-containing complex binding
Aspect: molecular function
Evidence codes: IEA electronic annotation

Genes annotated directly: enables, IEA (8):
- AP3B1 (adaptor related protein complex 3 subunit beta 1)
- AP3S2 (adaptor related protein complex 3 subunit sigma 2)
- BLOC1S4 (biogenesis of lysosomal organelles complex 1 subunit 4)
- HSPA8 (heat shock protein family A (Hsp70) member 8)
- PI4K2A (phosphatidylinositol 4-kinase type 2 alpha)
- RAB32 (RAB32, member RAS oncogene family)
- RAB38 (RAB38, member RAS oncogene family)
- SYTL4 (synaptotagmin like 4)
